Organism: Homo sapiens
Source: CellMarker 2.0
Tissue: Soft tissue
Condition: normal

Marker genes (7):
- KYNU (kynureninase): experiment (PMID 31942077)
- RASSF4 (Ras association domain family member 4): experiment (PMID 31942077)
- FPR3 (formyl peptide receptor 3): experiment (PMID 31942077)
- CSF1R (colony stimulating factor 1 receptor): experiment (PMID 31942077)
- ADAP2 (ArfGAP with dual PH domains 2): experiment (PMID 31942077)
- TFEC (transcription factor EC): experiment (PMID 31942077)
- PLA2G7 (phospholipase A2 group VII): experiment (PMID 31942077)

Cell type: Monocyte, Soft tissue
Cell Ontology: CL:0000576
Papers: B cells are associated with survival and immunotherapy response in sarcoma. Nature 2020 (PMID 31942077)
